ligand-gated monoatomic ion channel activity
Bos taurus, Gene Ontology annotations

Enables the transmembrane transfer of an ion by a channel that opens when a specific ligand has been bound by the channel complex or one of its constituent parts.

Identifier: GO:0015276
Parent terms: is a monoatomic ion channel activity; is a ligand-gated channel activity
Child terms with annotated genes: intracellularly ligand-gated monoatomic ion channel activity (25); extracellular ligand-gated monoatomic ion channel activity (68); cyclic nucleotide-activated monoatomic ion channel activity (11); ligand-gated monoatomic cation channel activity (113); ligand-gated monoatomic anion channel activity (30); ligand-gated monoatomic ion channel activity involved in regulation of presynaptic membrane potential (11); pH-gated monoatomic ion channel activity (7)
Aspect: molecular function
Evidence codes: IEA electronic annotation; ISS sequence or structural similarity

Genes annotated directly (1):
- GABRB1 (gamma-aminobutyric acid type A receptor subunit beta1): enables, ISS

Genes annotated directly: enables, IEA (21):
CLCA2, GRIA1, GRIA2, GRIA3, GRIA4, GRID1, GRID2, GRIK1, GRIK3, GRIK4, GRIK5, GRIN1, GRIN2A, GRIN2B, GRIN2C, GRIN2D, GRIN3A, GRIN3B, HTR3A, HTR3B, ZACN

Further genes annotated to more specific terms (139):
TRPM2, CHRNB1, GABRA5, TTYH1, KCNJ13, P2RX2, BEST2, CNGA2, TRPM5, TMEM63B, KCNJ3, KCNN1, GABRE, ITPR3, KCNT1, CCDC51, ASIC2, GABRA4, ITPR1, CFTR, GABRB3, ASIC5, KCNJ2, RYR1, RYR3,
CLCA1, BEST4, TRPM8, CLCA3, SCNN1D, KCNN3, CHRNA6, GLRB, CHRNB2, KCNJ9, KCNH3, GABRQ, CHRND, HTR3C, GLRA4, BEST3, KCNMB4, KCNN2, KCNK18, CHRNE, CNGB3, PACC1, TPCN1, ANO5, HCN4,
GABRP, CNGA4, KCNJ8, P2RX6, GABRD, GABRG2, RYR2, ITPR2, ASIC3, ASIC1, P2RX3, P2RX7, GABRA1, CHRNB4, CNGA3, PKD2L1, PKD1L3, CATSPER2, KCNMB2, ANO10, MCOLN1, KCNJ12, KCNMB1, SLC17A7, TRPM4,
TPCN2, TRPV1, CNGB1, CLCA4, SCNN1G, KCNJ6, TMEM63C, GLRA3, KCNJ16, KCNJ1, GABRR2, GABRG3, CHRNA9, KCNJ11, TRPA1, ITGAE, CNGA1, CHRNA4, CHRNA7, KCNMA1, AQP1, SCNN1B, ANO8, HCN1, KCNMB3,
KCNJ4, ASIC4, KCNJ14, CHRNG, ANO1, LOC616094, SCNN1A, GABRG1, KCNH2, CHRNA5, CHRNB3, P2RX4, LOC784768, GLRA1, CATSPER1, KCNH7, KCNT2, GABRB2, TMEM63A, KCNJ15, CHRNA2, KCNJ5, P2RX1, A0AAA9S9T4, GABRA2,
GABRA3, CHRNA3, ANO2, CHRNA10, LOC112441549, GABRA6, CHRNA1, HCN2, A0AAF6YHR7, KCNJ10, CATSPER4, GABRR3, KCNN4, CALHM1
